Organism: Homo sapiens
Source: Alliance of Genome Resources disease annotations
Evidence codes: IAGP association of genotype and phenotype; IEA electronic annotation; IEP expression pattern

Associated genes (5):
- CD163 (CD163 molecule): marker, IEP PMID:15613100
- ELP1 (elongator acetyltransferase complex subunit 1): implicated via orthology, IEA based on Elp1 (Mmu)
- IL18 (interleukin 18): marker, IEP PMID:20472718
- RAB27A (RAB27A, member RAS oncogene family): implicated via orthology, IEA based on Rab27a (Mmu)
- RC3H1 (ring finger and CCCH-type domains 1): implicated, IAGP

Further genes annotated to more specific terms (8):
MLPH MYO5A MYO5B MYO5C PRF1 STX11 STXBP2 UNC13D

Disease: hemophagocytic lymphohistiocytosis
A lymphatic system disease that is characterized by an expansion of the monocyte-macrophage population and intense hemophagocytosis. It can occur de novo, but more often occurs in the setting of another disorder, usually an infection or a malignancy. A clinical picture of fever, hepatosplenomegaly, lymphadenopathy and peripheral pancytopenia. The morphologic hallmark of this syndrome is the phagocytosis of hematopoietic elements by morphologically normal macrophages.
Identifier: DOID:0050120
Synonyms: haemophagocytic syndrome; hemophagocytic lymphohistiocytoses; hemophagocytic syndrome; hemophagocytic syndromes; HPLH; HPS
Parent terms: is a non-Langerhans-cell histiocytosis
Child terms with annotated genes: Griscelli syndrome (5); Familial Hemophagocytic Lymphohistiocytoses (4)
